PPP1R15A (Homo sapiens): relations recorded in curated interaction databases

PPP1R15A interacts with AAR2 (IntAct) [PMID 29109149]; ABCE1 (IntAct) [PMID 29109149]; ABCF1 (IntAct) [PMID 29109149]; ACTB (IntAct) [PMID 29109149]; ACTBL2 (IntAct) [PMID 29109149]; AFG3L2 (IntAct) [PMID 29109149]; AIFM1 (IntAct) [PMID 29109149]; AKAP8L (IntAct) [PMID 29109149]; ALDH18A1 (IntAct) [PMID 29109149]; ALDOA (IntAct) [PMID 29109149]; ATAD3A (IntAct) [PMID 29109149]; ATP1A2 (IntAct) [PMID 29109149]; BAG1 (BioGRID/HPRD) [PMID 12724406]; BARD1 (IntAct) [PMID 29109149]; BBX (IntAct/BioGRID) [PMID 28514442, 33961781]; BCAR1 (IntAct/BioGRID/HPRD) [PMID 16169070]; CAND1 (IntAct/BioGRID) [PMID 21145461]; CBX4 (IntAct) [PMID 29109149]; CCT3 (IntAct) [PMID 29109149]; CCT8 (IntAct) [PMID 29109149]; CEP290 (IntAct) [PMID 29109149]; CHEK1 (IntAct) [PMID 29109149]; CKAP4 (IntAct) [PMID 29109149]; CLNS1A (IntAct) [PMID 29109149]; CNP (IntAct) [PMID 29109149].
PPP1R15A interacts with COPB1 (IntAct) [PMID 29109149]; COPS5 (IntAct/BioGRID) [PMID 21145461]; CSNK1E (IntAct) [PMID 29109149]; CSNK2A2 (IntAct) [PMID 29109149]; CTBP2 (IntAct/BioGRID) [PMID 21988832]; CUEDC2 (BioGRID) [PMID 18362886]; CUL3 (IntAct/BioGRID) [PMID 21145461]; DAP3 (IntAct) [PMID 29109149]; DDX3X (IntAct) [PMID 29109149]; DDX52 (IntAct) [PMID 29109149]; DHX33 (IntAct) [PMID 29109149]; DNAJA2 (IntAct) [PMID 29109149]; DNAJA3 (IntAct) [PMID 29109149]; DNAJB4 (IntAct) [PMID 29109149]; DUSP11 (IntAct) [PMID 29109149]; EEF2 (IntAct) [PMID 29109149]; EIF2S1 (IntAct/BioGRID/HPRD) [PMID 12556489, 26095357, 26100893, 29109149]; EIF2S3 (IntAct) [PMID 29109149]; EIF3H (IntAct) [PMID 29109149]; EIF3L (IntAct) [PMID 29109149]; ELF2 (IntAct) [PMID 29109149]; ERAL1 (IntAct) [PMID 29109149]; ESYT2 (IntAct) [PMID 29109149]; FAR2 (IntAct) [PMID 29109149]; FZR1 (BioGRID) [PMID 33306668].
PPP1R15A interacts with GTF3C3 (IntAct) [PMID 29109149]; GTF3C4 (IntAct) [PMID 29109149]; GTPBP1 (IntAct) [PMID 29109149]; GTSE1 (IntAct) [PMID 29109149]; H2AC11 (IntAct) [PMID 29109149]; H2AC13 (IntAct) [PMID 29109149]; H2AC15 (IntAct) [PMID 29109149]; H2AC16 (IntAct) [PMID 29109149]; H2AC17 (IntAct) [PMID 29109149]; HABP4 (BioGRID/HPRD) [PMID 16455055]; HADHA (IntAct) [PMID 29109149]; HADHB (IntAct) [PMID 29109149]; HNRNPA2B1 (IntAct) [PMID 29109149]; HNRNPF (IntAct) [PMID 29109149]; HNRNPH1 (IntAct) [PMID 29109149]; HNRNPM (IntAct) [PMID 29109149]; HSPA1A (IntAct/HPRD) [PMID 12724406, 29109149]; HSPA1B (IntAct/HPRD) [PMID 12724406, 29109149]; HSPA2 (IntAct) [PMID 29109149]; HSPA5 (IntAct) [PMID 29109149]; HSPA8 (IntAct/BioGRID) [PMID 12724406, 29109149]; HSPH1 (IntAct) [PMID 29109149]; IGKV2-29 (IntAct) [PMID 29109149]; IKBKB (BioGRID) [PMID 18362886]; ILF2 (IntAct) [PMID 29109149].
PPP1R15A interacts with IPO5 (IntAct) [PMID 29109149]; IRS4 (IntAct) [PMID 29109149]; KCNK3 (IntAct) [PMID 36012204]; KEAP1 (IntAct) [PMID 29109149]; KIF11 (IntAct) [PMID 29109149]; KIF3A (HPRD) [PMID 10631107]; KMT2A (BioGRID/HPRD) [PMID 10490642]; KNOP1 (IntAct) [PMID 29109149]; KRT1 (IntAct) [PMID 29109149]; KRT10 (IntAct) [PMID 29109149]; KRT2 (IntAct) [PMID 29109149]; KRT9 (IntAct) [PMID 29109149]; LAS1L (IntAct) [PMID 29109149]; LIMA1 (IntAct) [PMID 29109149]; LYN (BioGRID/HPRD) [PMID 11517336]; MAGED2 (IntAct) [PMID 29109149]; MAGED4 (IntAct) [PMID 29109149]; MAGED4B (IntAct) [PMID 29109149]; MAP2K7 (IntAct) [PMID 29109149]; MAP7D1 (IntAct) [PMID 29109149]; MDM2 (BioGRID) [PMID 37228401]; MICU1 (IntAct) [PMID 29109149]; MINK1 (IntAct/BioGRID) [PMID 28514442, 33961781]; MYC (IntAct) [PMID 20195357]; MYO1C (IntAct) [PMID 29109149].
PPP1R15A interacts with NACA (IntAct) [PMID 29109149]; NCAPH2 (IntAct) [PMID 29109149]; NFXL1 (IntAct) [PMID 29109149]; NOM1 (IntAct) [PMID 29109149]; NOP56 (IntAct) [PMID 29109149]; NR2F1 (IntAct) [PMID 29109149]; NUFIP1 (IntAct) [PMID 29109149]; OBI1 (IntAct) [PMID 29109149]; OXA1L (IntAct) [PMID 29109149]; PABPC4 (IntAct) [PMID 29109149]; PARP1 (IntAct) [PMID 29109149]; PCBP1 (IntAct) [PMID 29109149]; PDCD2 (IntAct) [PMID 29109149]; PLEC (IntAct/BioGRID) [PMID 30021884]; PLEKHA1 (IntAct/BioGRID) [PMID 28514442, 33961781]; POLR3A (BioGRID) [PMID 33961781]; POP4 (IntAct/BioGRID) [PMID 28514442, 33961781]; POU3F3 (IntAct/HPRD) [PMID 16169070]; PPP1CA (BIND/IntAct/BioGRID/HPRD) [PMID 12016208, 12724406, 15231748, 26095357, 26100893, 29109149]; PPP1CB (IntAct/BioGRID) [PMID 12016208, 29109149]; PPP1CC (BioGRID) [PMID 12016208, 14670976]; PPP1R1A (IntAct/BioGRID/HPRD) [PMID 11564868]; PPP2R2A (IntAct) [PMID 29109149]; PRC1 (IntAct) [PMID 29109149]; PRKCE (IntAct) [PMID 29109149].
PPP1R15A interacts with PRPSAP1 (IntAct) [PMID 29109149]; PRPSAP2 (IntAct) [PMID 29109149]; PSMC5 (IntAct) [PMID 29109149]; PSMC6 (IntAct) [PMID 29109149]; PSMD11 (IntAct) [PMID 29109149]; PWWP3A (IntAct/BioGRID) [PMID 28514442, 33961781]; RAD21 (BioGRID) [PMID 22145905]; RIGI (BioGRID) [PMID 32513696]; RNF138 (IntAct) [PMID 29109149]; RPS27A (IntAct) [PMID 29109149]; SGPL1 (IntAct) [PMID 29109149]; SLC16A1 (IntAct) [PMID 29109149]; SLC25A13 (IntAct) [PMID 29109149]; SLC25A6 (IntAct) [PMID 29109149]; SLFN11 (IntAct) [PMID 29109149]; SMAD7 (BioGRID) [PMID 14718519]; SMARCB1 (BioGRID/HPRD) [PMID 10490642, 12016208]; SMN1 (IntAct) [PMID 29109149]; SMN2 (IntAct) [PMID 29109149]; SNX18 (IntAct) [PMID 29109149]; SPTLC1 (IntAct) [PMID 29109149]; SSRP1 (IntAct) [PMID 29109149]; STOML2 (IntAct) [PMID 29109149]; TARDBP (IntAct) [PMID 29109149]; TARS2 (IntAct) [PMID 29109149].
PPP1R15A interacts with TBL2 (BioGRID) [PMID 26239904]; TCP1 (IntAct) [PMID 29109149]; THAP4 (IntAct) [PMID 29109149]; TIMM50 (IntAct) [PMID 29109149]; TMEM183A (IntAct) [PMID 29109149]; TOMM70 (IntAct) [PMID 29109149]; TRAFD1 (IntAct) [PMID 29109149]; TRAP1 (IntAct) [PMID 29109149]; TRIM28 (IntAct) [PMID 29109149]; TRIM67 (BioGRID) [PMID 36215168]; TRIP13 (IntAct) [PMID 29109149]; TSN (BioGRID/HPRD) [PMID 10434033]; TUBB2B (IntAct) [PMID 29109149]; TUBB8 (IntAct) [PMID 29109149]; WDR5 (IntAct) [PMID 29109149]; YME1L1 (IntAct) [PMID 29109149]; ZNF281 (IntAct) [PMID 29109149]; ZNF512B (BIND/IntAct/BioGRID) [PMID 15231748]; ZNF629 (IntAct) [PMID 29109149]; ZNF92 (IntAct/BioGRID) [PMID 28514442, 33961781].